Phenotype: cell cycle passage through START: delayed
Species: Saccharomyces cerevisiae S288C
Database: Saccharomyces Genome Database phenotype annotations
Description: Passage of cells through cell cycle control point or checkpoint located late in the G1 phase of the mitotic cell cycle just prior to S phase entry; passage through START results in commits cells to progression through the entire cell cycle.

Genes whose perturbation gives this phenotype (2):
- CLN2 (cyclin CLN2): null, classical genetics, START is delayed in daughter cells PMID:1533176
- PHO85 (cyclin-dependent serine/threonine-protein kinase PHO85): null, classical genetics, alpha factor block release, synchronized cells are delayed in the passage through START compared to wt; partially rescued in a p PMID:38233717
